Organism: Rattus norvegicus
Source: Rat Genome Database disease ontology annotations
Evidence codes: ISO sequence orthology

Genes annotated directly (1):
- Chka (choline kinase alpha): ISO from OMIM; ISO from ClinVar PMID:25741868

Disease: NEURODEVELOPMENTAL DISORDER WITH MICROCEPHALY, MOVEMENT ABNORMALITIES, AND SEIZURES
This disease is an autosomal recessive disorder characterized by severe global developmental delay apparent from infancy, impaired intellectual development, progressive microcephaly, and early-onset seizures. Affected individuals have poor overall growth and may have various movement abnormalities, including hypo- and hypertonia.
Identifier: DOID:9008781
Synonyms: NEDMIMS
Parent terms: is a microcephaly; is a epilepsy; is a Neurodevelopmental Disorders
